# RNA-3'-phosphate cyclase activity

Organism: Saccharomyces cerevisiae S288C
Source: Gene Ontology annotations
Aspect: molecular function
Evidence codes: IDA direct assay

Catalysis of the reaction: ATP + RNA 3'-terminal-phosphate = AMP + diphosphate + RNA terminal-2',3'-cyclic-phosphate.

Shown not to apply (1):
- RCL1 (rRNA-processing endoribonuclease): enables, IDA PMID:10790377

Identifier: GO:0003963
Parent terms: is a cyclase activity; is a ligase activity, forming phosphoric ester bonds; is a catalytic activity, acting on RNA
